DOID:9357
Homo sapiens, DISEASES (Jensen lab), experiments channel; confidence from 1 to 5

Identifier: DOID:9357

Genes annotated directly: confidence 1, TIGA (7):
ELL, LSM4, PGPEP1, SSBP4, LRRC25, GDF15, ISYNA1
